Organism: Homo sapiens
Source: ChEA3 tissue library, skin
Content: genes co-expressed with the factor in samples of this tissue

Co-expressed genes (300):
FKBP8 GNB2 TMEM259 RAB1B STARD3 SORBS3 RAB5C SZRD1 WDTC1 CDIPT HSF1 INO80E RAB35 CRTC2 ARHGDIA ERF AKT1S1 HGS TMEM129 MAF1 AKT2 MGAT4B NFKBIL1 MAPKAPK2 GSK3A
CTDNEP1 APH1A RBM42 OTUD5 ZNF653 TPD52L2 NUCB1 RELA TLE5 STUB1 MAN1B1 CORO1B BTBD2 GRINA TSC22D4 SCAF1 TMUB1 ATF6B WIZ CLPTM1 GNAI2 TP53I13 CIZ1 ZNF865 USF2
SCYL1 ZER1 ATN1 PPP1R9B CAPNS1 ZDHHC1 ZBTB45 ANAPC2 TBC1D9B CDK16 RPL28 STX5 CD151 PPP1R12C SNRNP70 ATXN7L3 YKT6 PFKL GNL1 RAB11B GDI1 PPDPF CSNK1G2 PRKACA RHOT2
RALY CDC37 UBXN6 GPR137 REXO1 FBRS BAG6 CHMP1A GNA11 ZNF205 EML3 TRAF7 DLST B4GALT2 SF3A2 PLXNB2 CNOT3 COPE LMF2 USP20 MAP2K2 SDF4 AP2A1 CIC TBKBP1
CHMP4B GNAS MAP2K7 ZBTB22 PPP6R1 NSMF CHTF8 NELFB FZR1 CALM3 FASTK PTMS ZC3H3 SLC2A4RG ZNF777 KCTD17 ZNF358 PTPA RUSF1 MTCH1 DAPK3 GRN AKT1 CCDC106 DVL3
LZTS2 CTDSP1 TAOK2 TMEM250 CDC42EP1 TMEM184B TAB1 PSKH1 OGFR RING1 OS9 CAMTA2 TRIP6 TMED9 POLDIP2 INPPL1 ELK1 PNPLA2 PRKCSH MAZ TRABD HSD17B1P1 MLLT1 SLC4A2 STRN4
RIC8A RNF167 GTPBP6 GIT1 SENP3 EVI5L ZFTRAF1 CMTR1 PIK3R2 TCEA2 STK11 NAPA TESK1 PYGO2 USP21 MIB2 SYVN1 MAPRE3 RFNG INF2 LDB1 ZNF512B TELO2 UBE2J2 PACS1
IRF2BP1 ABHD12 PPP2R5B ARFGAP1 VPS37C RANBP3 SGTA ATP6V0C WBP2 TRIM3 HDAC10 UBE2Z BAX MLF2 TAF6L TMEM198 GPAA1 ZNF384 TFE3 SLC25A6 SIN3B TSSK6 PTPN23 MXD4 MBD3
LRRC73 MED24 INTS15 ATXN2L MAPK7 RARA CYB5R3 PPP5C UBTD1 PFN1 U2AF2 ARL6IP4 ASCC2 GBF1 P4HB GTF2H4 HNRNPUL2-BSCL2 FBXW5 KLF16 EPN1 GPC1 RPS6KA4 MED16 ATG9A TEPSIN
SNAPC2 URM1 MTA1 LEMD2 SLC39A13 ATP6AP1 PLEKHM2 NPEPL1 SART1 EMD ZNF787 SYMPK SLC52A2 TAGLN2 HOMER3 DOHH TSPAN17 TBC1D10B RNF40 USP5 XAB2 DNAJB2 KAT2A UBALD1 ZDHHC18
NEURL4 PPP4C CHPF MAP7D1 ARF5 PTOV1 DGKZ SHKBP1 PPP1R16A TNFRSF1A GPS1 CLPTM1L SCAMP4 UBE2M PDAP1 NDST1 RP1-130H16.18 ABHD17A SLC39A7 G6PD ABHD8 KLC2 AC006449.1 AC006449.2 RER1
CSNK1D MED25 RABL6 ISY1-RAB43 SEC61A1 MGAT1 SELENON LZTR1 CTDSP2 WASH7P ZC3H7B IRAK1 SLC38A10 CLASRP FAM89B CUEDC1 CCDC61 ADRM1 GLI4 DYRK1B PINK1 TGFB1 ZMIZ2 PCBP4 CENPB

Transcription factor: RXRB (retinoid X receptor beta)
